Organism: Homo sapiens
Source: ChEA3 tissue library, skin
Content: genes co-expressed with the factor in samples of this tissue

Co-expressed genes (300):
MRGPRF, ADAM33, FBLN5, MASP1, SELENOM, PRRX2, OSR2, TBX4, NUMBL, TWIST2, CLIP3, IGFBP4, THY1, PODNL1, OAF, RIPOR3, CNTNAP1, VAMP5, PCOLCE, ALDH3B1, CD248, TWIST1, ZCCHC24, NFATC4, CEMIP,
NID2, LOXL1, MXRA8, PKIG, HOXA11, EFEMP2, CD99, S1PR3, RTL8C, BDKRB2, DRAM1, LAYN, C1R, PDGFRA, MYLK, TRIOBP, RECK, LGALS1, ENG, S100A4, ADGRD1, SGCE, BAG2, MAP1A, IL1R1,
SECTM1, IFITM2, OLFML3, CREB3L1, NFASC, FAM114A1, VASN, PODN, TSHZ1, PTGIS, CALHM2, PDE4A, CPZ, KANK2, ALPK2, ADM, SEC31A, TGFB1I1, CXCL12, PAMR1, IRAG1, FLT3LG, C1S, GPX8, LMOD1,
C1RL, PRAF2, MYL9, F10, CERCAM, PLIN3, SERPINB6, VKORC1, ID2, CBX6, ABC7-42404400C24.1, SLC23A3, ILK, CALU, EVA1B, GRIA3, SOD3, LAMA4, SH2D4A, RBPMS, ADGRA2, COL1A1, FAM20C, PARP3, DENND2A,
ANXA5, WNT2, SGCB, PALM, CAMK1, AHRR, LBH, GLT8D2, MRC2, TBX5, P3H4, DENND2B, FBXL7, PARVA, GRK5, MAGED1, PLAC9, FKBP9, FBLN1, B3GNT9, MEIS3, HIC1, PDZRN3, RAB3IL1, BHMT2,
SSC5D, GLIPR2, ACE, CTSA, CLMP, CSF1, CCBE1, TMTC1, ADAMTS2, SVEP1, VSIR, TMEM98, COL1A2, STAT2, MSRB3, EMILIN2, RP11-824M15.3, DEPDC4, GGTLC4P, FLOT1, SLC2A10, MAB21L1, MOXD1, C14orf132, EHD2,
FBLN2, NRSN2, KDELR3, WI2-1896O14.1, PTX3, SPEG, C1orf198, FTLP3, ARHGEF25, SHOX2, MGLL, SHFL, CDC42EP3, PLPPR2, COL6A1, LYL1, SELENBP1, FTLP2, ADRA2A, GAMT, TCEAL3, REXO2, MAN2B2, COX7A1, PXK,
NNMT, CACNA1C, COLEC12, PLA2G5, CDC42EP2, FLJ42102, ST6GALNAC6, DDR2, AK1, TPM2, SEPTIN11, WNT5A, INMT, TMEM119, CD63, JDP2, DAB2, HSCB, TBXA2R, RABAC1, LMCD1, PRR16, SYNC, COPZ2, TRIM46,
LUM, TNFSF12, P3H3, CCDC92, NR2F1, EEF1A1P8, CYB5R3, MMP2, RP11-288E14.2, CTD-2063L20.1, ORAI3, RP11-30K9.1, RCN3, GPX4, FAP, COL6A2, SYDE1, CBLN3, IFITM3, SLC1A7, EMP3, ZEB1, CDH11, AEBP1, LIMS2,
MME, ARID5B, EGFL6, C1orf167, CYP3A43, TRNP1, STING1, ADAMTSL5, RP11-977G19.10, THBS1, BIN1, TNS2, DTWD1, EML1, MEIS1, CLEC11A, RP11-553P9.1, BST1, NR2F2, ARHGAP1, PCDH18, WASF3, WASHC2C, ITGB1P1, FBN2,
SLC7A9, LILRA2, CAPN5, PGA3, ANXA2P3, RP11-153I24.5, FGFR1, RAB13, EEF1GP1, TWSG1, EEF1A1P38, SNED1, NTF3, GNPTG, VSTM4, MYLKP1, CTC-543D15.1, SRPX, EEF1A1P34, RPS16P9, DMPK, MRPS24, CAVIN3, RTL8B, LPAR1,
PDIA5, CEP112, ADH5, MAPK3, RHOBTB3, CNN2, C2CD4A, ANPEP, PDLIM2, CNPY4, CPT1C, HSPB3, MINAR2, ZDHHC8BP, TCEAL9, RP11-310N16.1, SYT11, ENPP2, ZYX, NR1I3, AC240274.1, GAPDHP72, SMPD1, BEX3, ADCY4

Transcription factor: FOXF2 (forkhead box F2)
